Organism: Saccharomyces cerevisiae S288C
Source: Alliance of Genome Resources disease annotations
Evidence codes: IEA electronic annotation

Associated genes (1):
- BOR1 (Bor1p): implicated via orthology, IEA based on Slc4a7 (Mmu)

Disease: Usher syndrome type 2C
An Usher syndrome type 2 that has material basis in homozygous or compound heterozygous mutation in the ADGRV1 gene on chromosome 5q14.
Identifier: DOID:0110839
Synonyms: USH2C; Usher syndrome IIC; Usher Syndrome, Type IIC
Parent terms: is a digenic disease; is a Usher syndrome type 2
